Organism: Drosophila melanogaster
Source: FlyEnrichr
Each entry lists genes annotated to a Gene Ontology biological process.

tyrosine metabolic process (GO:0006570): Iyd, Ddc, e, y, yellow-f, yellow-f2, Hpd
receptor localization to synapse (GO:0097120): Grip, Khc, Kif3C, cin, scrib, stg1, dlg1
small-subunit processome assembly (GO:0034462): CG6999, CG32708, CG40813, CG32706, CG10993
regulation of phosphorylation of RNA polymerase II C-terminal domain (GO:1901407): CycC, koko, CycT, CG16903, CG5808, CycH, Trl, CycK
asparagine metabolic process (GO:0006528): CG6428, CG17486, CG8526, AsnS, CG8132
regulation of protein export from nucleus (GO:0046825): CG9915, Nup214, ZC3H3, emb, mbo, Ranbp21, Abl
UDP-N-acetylglucosamine metabolic process (GO:0006047): Gfat1, Gfat2, mmy, Gnpnat, Oscillin, nst
SRP-dependent cotranslational protein targeting to membrane (GO:0006614): Srp9, Srp54k, Sec61alpha, Sil1, Srp72, Sec63, Sec61beta, Srp19
regulation of transposition, RNA-mediated (GO:0010525): SoYb, AGO2, fs(1)Yb, BoYb, vret, hay
acetyl-CoA metabolic process (GO:0006084): Pmvk, Hmgs, v, Mvk, ATPCL
superoxide metabolic process (GO:0006801): Ccs, CG11257, Sodq, Sod3, Sod2, Sod1
regulation of peptidase activity (GO:0052547): CtsL1, Asx, CtsL2, 7B2, CtsK1, CG44008, CtsK2, bur
nitrogen compound transport (GO:0071705): slif, Vmat, mnd, ABCB7, SerT, Eaat2, Hmt-1, tadr
acylglycerol biosynthetic process (GO:0046463): ACC, mdy, FASN1, norpA, Gnpat, Lpin, mino
cellular glucan metabolic process (GO:0006073): ACC, FASN1, UGP, foxo, Glys
energy reserve metabolic process (GO:0006112): ACC, FASN1, UGP, foxo, Glys
cellular response to disaccharide stimulus (GO:0071324): ACC, FASN2, FASN1, Dop1R1, PICK1, DopEcR, Glys
cellular lipid biosynthetic process (GO:0097384): CG17270, Mtpbeta, Gnpat, Acat2, CG5065, Agps
regulation of viral genome replication (GO:0045069): Ars2, Cbp20, CG17266, AGO2, Cbp80
regulation of nuclear-transcribed mRNA poly(A) tail shortening (GO:0060211): spn-E, Polr2G, pum, AGO3, CG13928, aub, smg, piwi
inorganic ion homeostasis (GO:0098771): Shawn, ATP7, MtnD, MtnA, MtnB, MtnC
lipid translocation (GO:0034204): ATP8A, CG3149, CG31729, CG4301, CG9981, CG33298, ATP8B
purine ribonucleoside monophosphate metabolic process (GO:0009167): ATPsynD, ATPsynGL, Fign, Adss, ATPsynCF6L
regulation of ion transport (GO:0043269): ATPsynbetaL, CG8726, Irk3, Snx16, Irk1, Slob, Irk2, Ih
genital disc pattern formation (GO:0035221): dpp, abd-A, cad, ci, Abd-B, en, wg, hh
mesenchyme development (GO:0060485): shg, abd-A, Abd-B, tin, ftz, htl, foi, hh
regulation of salivary gland boundary specification (GO:0045704): dpp, Abd-B, shn, tsh, Med, Mad, put, tkv
positive regulation of apoptotic process involved in development (GO:1904747): Pi3K59F, Dfd, Atg1, Abd-B, E2f1, Dp, Atg13
development of primary male sexual characteristics (GO:0046546): PI31, Abd-B, tj, salr, nclb, salm, eya, Sox100B
neuroepithelial cell differentiation (GO:0060563): fkh, Abd-B, tin, exex, dimm, da
lamellipodium organization (GO:0097581): tsr, Mtl, Abi, Rac1, SH3PX1, Rac2, Unc-115a
neuron projection extension involved in neuron projection guidance (GO:1902284): CadN2, SCAR, Abi, CadN, RhoGAP100F, Ptpmeg, Dscam1
positive regulation of nucleocytoplasmic transport (GO:0046824): Nup358, sbr, Nup214, U2af50, Nup154, swm, Abl, p53
regulation of transposition, DNA-mediated (GO:0000337): spn-E, tsu, RnpS1, mago, Acn, piwi
vesicle-mediated transport between endosomal compartments (GO:0098927): Klp98A, Acsl, dor, Hrs, mop
purine-containing compound metabolic process (GO:0072521): CG11811, Adsl, ry, Targ3, Targ1, Targ2, CG30016
purine ribonucleoside monophosphate biosynthetic process (GO:0009168): Adk1, Adk3, Adk2, CLS, bur
adenosine metabolic process (GO:0046085): Adgf-D, Adgf-E, Adgf-A, Adgf-B, Adgf-C, Ada, Adgf-A2
purine ribonucleoside catabolic process (GO:0046130): Adgf-D, cN-IIIB, Adgf-E, Adgf-A, Adgf-B, Adgf-C, Ada, Adgf-A2
L-methionine salvage (GO:0071267): Mtap, Enoph, Adi1, CG11334, CG31115, CG11134

Collection: GO Biological Process 2018
